# MBD3 (methyl-CpG binding domain protein 3)

Organism: Homo sapiens
Source: DoRothEA, low-confidence levels D and E
Confidence scale: A (highest, curated) to E (lowest, predicted from motifs or co-expression)

Confidence D, positive mode of regulation (469):
SLC45A3, EXOC3L4, RALGDS, ANP32E, TOB1, AKT1, PRICKLE2, TMEM184A, ERCC1, SALL4, CACNG4, SLC19A1, SYT12, SDK2, TMEM229B, SULF2, PMEPA1, C1QTNF8, ARHGEF4, DLX4, PLD1, HELZ2, LINC00511, IL15RA, CBFA2T3,
GREB1, LINC01588, TBKBP1, ABCA2, HRK, NHSL3, WI2, SGK3, AGAP2, PRPH, MYC, KDM6B, ALDH3B1, NIBAN2, BBC3, URAHP, CRIP1P3, CASZ1, FBRSL1, CAMK2B, FSCN1, BCAS4, GATA3, MIR4669, SHISA9,
DGAT1, PIK3R2, STARD10, SSTR5, VGLL4, DSCAM, SAMD11, LINC02747, ZMIZ1, IGDCC4, ZBTB46, PRDM12, SPHK1, COL6A1, EPHA2, ARC, KRT18, LINGO1, HDAC11, MIR9, GSN, KDM2B, STC2, LFNG, STK11,
RAB15, BCL2L11, CLIC3, SPINK4, BAIAP2, HES1, SH3BP2, PELATON, LINC02875, ENTPD8, SREBF2-AS1, TMEM134, GRAMD1A, NCOR2, PPP1R9B, RECQL5, MARK4, CCDC183, PDXK, TNK2, CHST12, RN7SL636P, CCDC88C, EEF1A2, TLE3,
NALT1, SPTBN4, DOCK6, CLDN4, SREBF1, GNAS, NHERF1, UNC5A, SIPA1, C1QTNF12, NIPAL2, GATA5, CABLES2, NRARP, TFF1, NPTX1, CPNE7, LINC00963, SDC1, KCNN1, SLC46A2, TUBB4B, SEMA4C, GSE1, PRPF31,
AC139099.6, CTD, NHERF2, DAB2IP, LAMB1, IER5, RADIL, COL9A3, DAPK1, COL18A1, TNS2, ATOH8, LHX2, NPR3, ESRP2, DBN1, PLCB3, NTMT1, GCNT4, ACE, MTMR11, APRT, RXRA, ATG16L2, AHNAK2,
BCAM, PLEC, CA4, ZNF710, IGF1R, TBX2, PTCH1, FAM174B, ARRDC2, ADCY5, COL5A1, BMP4, PXN, ANKRD9, RNF223, MNT, VGF, ADGRB1, COL1A1, EVL, S100A2, MIR3150A, TCIRG1, SHH, ZBTB34,
SEMA4B, LINC01962, RHO, PKD1L2, BCL3, LAD1, PIEZO1, RBBP8NL, HNRNPL, UPK2, NFATC2, HIVEP2, SLC16A3, UBE2V1, MIR4648, PDE4A, MLPH, EPPK1, OGFR, LRFN4, MYEOV, CKB, CRIP1, HES7, AMZ1,
RAD9A, LINC02130, RGS11, AHNAK, ITGB4, SPEG, ZFHX3, CALML5, ZFP36L1, CCDC85C, RPLP0P2, PREX1, LINC01629, CUX1, PKP1, ID2, NACC2, RBFOX3, NCOA3, RASAL1, DEGS2, CMIP, SEMA3B, SULT2B1, CUEDC1,
PLXND1, RHPN1, KLHL35, RASL10A, LTBP3, SQSTM1, ZMYND8, DIO3OS, GRHL2, PRPF8, PWWP2B, FURIN, EPHB4, UCKL1, DGKZ, SOX18, ABHD16B, TNFAIP2, SPDEF, DMPK, MAFK, GATA2, CEBPB, AC104534.3, SMAD6,
MGLL, BCAR1, ESRP1, WNT11, MICALL2, NR4A1, CCDC177, NACA4P, MTA1, TMEM9, CELSR2, EML2, KRT7, ARHGEF16, SIX1, LTBP4, TSKU, KCNH2, CLMB, DUSP1, LINC00592, SPTBN2, NFIX, UNCX, NPR1,
BMP7, PPL, CBX4, MRGBP, ITGB5, NXPH4, MIR5093, VPS37C, RNU6-1, ABCC3, CRIP2, NDUFAF6, FNDC11, ERGIC1, DPF1, GPSM1, IL4R, LINC01522, PAK4, HSPB1, METTL21A, TNS3, KCNMA1, FOXP2, TBX1,
MSI2, GCGR, BIRC7, ASB13, EEIG1, CYB561, MYO15B, ALDOA, LLGL2, CIRBP, ADAP1, CDC42EP4, CGN, NGFR, RHOD, RIPOR3, MIR23A, CYP27B1, AXIN2, PTK6, RARG, U3.21, MIR6165, CIC, ZNF512B,
MIDEAS, NOL3, CNNM4, LINC01270, RMND5B, LMNA, PARP10, N4BP3, MESP2, EPN3, ADAMTSL4, PRKCH, FLNA, TRIB1, SRRM3, MYO18A, LRRC14, CERS2, TFAP2C, PITPNC1, LINC02067, AGPAT2, PHOSPHO1, MARCHF10, OSBPL2,
ARL8A, CASKIN1, MAFA, LA16C, KRT8, TNRC18, KCNQ2, OPRL1, KEAP1, SHANK2, BRME1, ASPG, S100A10, RAPGEF4, TBCD, EFNA1, RHBDF1, RPL7P41, LAMA5, LINC01348, PARD6B, BFSP1, NEAT1, CCDC57, SPIRE2,
MAST1, RAI1, BCL9L, GTF2IRD1, NOTUM, TMEM94, SSH3, CERCAM, BCAS3, RPGR, MSLN, NADSYN1, PLEKHO1, LOC440461, ZNF839, ADSS1, INF2, CHRNA4, CPT1A, CMB9, CSRP1, LINC00111, JAG2, AC093620.5, GATAD2A,
RCOR1, VMP1, ACTB, ARHGEF1, ADRM1, ITGB2, ICAM5, KRT80, FAM178B, TMEM121, C20orf204, VASP, MIR21, CYP24A1, CRISPLD2, DPEP1, CCND1, COPZ2, PDGFA-DT, IGF2BP1, SLC2A4RG, PCDH1, MRC2, LITAF, AOPEP,
TRERNA1, CDHR2, LINC02874, FKBP5, S100A16, ARRB1, EGFL7, RIPOR1, MTSS2, IRF2BPL, H3-3B, CCN5, KRT19, BEGAIN, SLC6A6, PLEKHG3, MIR1208, PVT1, PIP5K1A, DRAIC, AJUBA, SLC22A31, LINC00322, OPLAH, PROSER2,
PCYT1A, MINAR1, NR2F2, SOX13, DNPEP, TFAP2A, ESR1, GRIN2D, IMPDH1, TCEA2, FOXA1, TTC7A, CXXC5, EFNA3, FIBCD1, ZBTB7B, PLXNC1, ZFPM1, EEIG2
